Set: PMC4342183 F4
Species: Homo sapiens
Database: Enrichr library PFOCR Pathways 2023
Study: PMC4342183
Set type: genes read from a pathway figure of a published paper
Resource: https://pfocr.wikipathways.org/

Genes (17):
FAS CASP8 PIGS SIAH1 BAX BID CASP9 TSC2 PERP MYC E2F1 COP1 PTEN ATR CASP3 MDM2 ATM
